Gene list: Glucocorticoid biosynthesis
Species: Homo sapiens
Database: Harmonizome dataset Reactome Pathways
Description: The chemical reactions and pathways resulting in the formation of glucocorticoids, hormonal C21 corticosteroids synthesized from cholesterol. (Gene Ontology, GO_0006704)
Link: http://www.reactome.org/PathwayBrowser/#/R-HSA-194002
Set type: pathway
Association: protein-pathway associations from curated pathways
Measurement: association by literature curation

Genes (8):
CYP11B1, HSD3B1, CYP21A2, POMC, HSD3B2, CYP11B2, HSD11B1, CYP17A1
